Ethyliminum
Homo sapiens, DSigDB

Evidence: PubChem bioassay activity

Targets (1):
- TDP1 (tyrosyl-DNA phosphodiesterase 1): Potency 7.0795 uM; Potency 7.9433 uM
